Axonal growth inhibition (RHOA activation)
Homo sapiens, miEAA, miRPathDB Reactome mature

microRNAs (8):
hsa-miR-200b-3p, hsa-miR-200c-3p, hsa-miR-4721, hsa-miR-6752-5p, hsa-miR-6842-5p, hsa-miR-6894-5p, hsa-miR-7110-5p, hsa-miR-766-5p
